Organism: Mus musculus
Source: Institute of Bioinformatics, Enrichment Map gene sets
Note: members projected from human orthologs

Genes (187):
Actl6a Akap8 Akt1 Akt2 Alpl Azi2 Bag4 Bcl3 Bcl7a Bid Birc2 Brinp1 Btrc Casp2 Casp3 Casp7 Casp8 Cav1 Ccnt1 Cdc34 Cdc37 Cdk9 Cflar Chuk Commd1
Copb2 Cops3 Cops5 Cradd Creb1 Crebbp Cul1 Dcaf7 Ddx3x Dok1 Dpf2 Egfr Elp1 Fadd Faf1 Fancd2 Fbl Fbxw11 Fbxw7 Fkbp5 Flna G3bp2 Gab1 Glb1 Glg1
Gtf2i Hdac1 Hdac2 Hdac6 Hsp90aa1 Hsp90ab1 Hspb1 Ikbkb Ikbke Ikbkg Iqgap2 Jun Kcnq1 Kpna3 Kpna6 Ktn1 Lrpprc Map2k5 Map2k6 Map3k1 Map3k11 Map3k14 Map3k2 Map3k3 Map3k7
Map3k8 Mapk1 Mapk14 Mapk3 Mapk8 Mapk9 Mapkapk2 Mark2 Mcm5 Mtif2 Nfkb1 Nfkb2 Nfkbia Nfkbib Nfkbie Nfkbiz Nkiras1 Nkiras2 Nlrp4e Nr2c2 Nsmaf Nupr1 Papola Pdcd2 Peg3
Pfdn2 Pkn1 Pml Polr1a Polr1b Polr1c Polr1d Polr1e Polr2h Ppp1r13l Ppp6c Prc1 Prkcd Prkcz Psmb5 Psmc1 Psmc2 Psmc3 Psmd1 Psmd12 Psmd13 Psmd2 Psmd3 Psmd6 Psmd7
Ptpn11 Rack1 Rasa3 Rasal2 Rb1 Rel Rela Relb Ripk1 Ripk3 Rnf25 Rpl4 Rps11 Rps6ka5 Sec16a Skp1 Smarca4 Smarcb1 Smarcc1 Smarcc2 Smarce1 Spag9 Src Stat1 Stat5a
Syk Tab1 Tab2 Tab3 Tank Tbk1 Tbkbp1 Tifa Tnf Tnfaip3 Tnfrsf11a Tnfrsf1a Tnfrsf1b Tnfrsf8 Tnip2 Tradd Traf1 Traf2 Traf3 Traf4 Traf5 Traf6 Traf7 Trib3 Trpc4ap
Txlna Ube2d3 Ube2i Unc5cl Usp11 Usp2 Ywhab Ywhae Ywhag Ywhah Ywhaz Zfand5

Pathway: TNFalpha
